FLT3 (Homo sapiens): relations recorded in curated interaction databases

FLT3 interacts with ABL1 (IntAct) [PMID 28086240]; ABL2 (IntAct) [PMID 28086240]; AFG3L2 (IntAct/BioGRID) [PMID 35384245]; AHCTF1 (IntAct/BioGRID) [PMID 35384245]; AIMP1 (IntAct/BioGRID) [PMID 35384245]; ALDH18A1 (IntAct/BioGRID) [PMID 35384245]; AP3D1 (IntAct/BioGRID) [PMID 35384245]; APOB (IntAct/BioGRID) [PMID 35384245]; ARF4 (IntAct/BioGRID) [PMID 35384245]; ARF6 (IntAct/BioGRID) [PMID 35384245]; ARHGEF2 (IntAct/BioGRID) [PMID 35384245]; ATP2B1 (IntAct/BioGRID) [PMID 35384245]; BANF1 (IntAct/BioGRID) [PMID 35384245]; BAZ1A (IntAct/BioGRID) [PMID 35384245]; BAZ1B (IntAct/BioGRID) [PMID 35384245]; BLK (IntAct) [PMID 28086240]; BRIX1 (IntAct/BioGRID) [PMID 35384245]; C7orf50 (IntAct/BioGRID) [PMID 35384245]; CALM1 (BioGRID) [PMID 35384245]; CALM2 (IntAct/BioGRID) [PMID 35384245]; CALM3 (BioGRID) [PMID 35384245]; CANX (IntAct/BioGRID) [PMID 32707033]; CBL (IntAct/BioGRID) [PMID 17446348, 27458164]; CBLB (HPRD) [PMID 9614102]; CDK1 (IntAct/BioGRID) [PMID 35384245].
FLT3 interacts with CLGN (IntAct/BioGRID) [PMID 32707033]; CNP (IntAct/BioGRID) [PMID 35384245]; COQ8A (IntAct/BioGRID) [PMID 35384245]; CRK (IntAct) [PMID 28086240]; CRKL (IntAct) [PMID 28086240]; DDX19A (IntAct/BioGRID) [PMID 35384245]; DDX27 (IntAct/BioGRID) [PMID 35384245]; DDX47 (IntAct/BioGRID) [PMID 35384245]; DDX52 (IntAct/BioGRID) [PMID 35384245]; DDX54 (IntAct/BioGRID) [PMID 35384245]; DDX56 (IntAct/BioGRID) [PMID 35384245]; DHCR7 (IntAct/BioGRID) [PMID 35384245]; DHX30 (IntAct/BioGRID) [PMID 35384245]; DIMT1 (IntAct/BioGRID) [PMID 35384245]; DNAJA3 (IntAct/BioGRID) [PMID 35384245]; DNAJC10 (IntAct/BioGRID) [PMID 35384245]; DNAJC9 (IntAct/BioGRID) [PMID 35384245]; DOP1B (IntAct/BioGRID) [PMID 35384245]; DPM1 (IntAct/BioGRID) [PMID 35384245]; DVL2 (BioGRID) [PMID 34299191]; DYNC1H1 (IntAct/BioGRID) [PMID 35384245]; DYNC1LI1 (IntAct/BioGRID) [PMID 35384245]; ECPAS (IntAct/BioGRID) [PMID 35384245]; EEF1E1 (IntAct/BioGRID) [PMID 35384245]; EIF2B1 (IntAct/BioGRID) [PMID 35384245].
FLT3 interacts with EIF2S1 (IntAct/BioGRID) [PMID 35384245]; EIF2S2 (IntAct/BioGRID) [PMID 35384245]; EMD (IntAct/BioGRID) [PMID 35384245]; EPPK1 (IntAct/BioGRID) [PMID 35384245]; ERBB2 (BioGRID) [PMID 30898150]; ETF1 (IntAct/BioGRID) [PMID 35384245]; EXOSC10 (IntAct/BioGRID) [PMID 35384245]; FANCI (IntAct/BioGRID) [PMID 35384245]; FBXL13 (BioGRID) [PMID 29348145]; FGR (BioGRID) [PMID 16684964]; FHL3 (IntAct/BioGRID) [PMID 35384245]; FIZ1 (HPRD) [PMID 10409713]; FLT3LG (HPRD) [PMID 9651358]; FYN (IntAct) [PMID 28086240]; GCN1 (IntAct/BioGRID) [PMID 35384245]; GEMIN4 (IntAct/BioGRID) [PMID 35384245]; GK3 (IntAct) [PMID 35384245]; GNL3 (IntAct/BioGRID) [PMID 35384245]; GRB10 (IntAct) [PMID 23246379]; GRB2 (BioGRID/HPRD) [PMID 10080542]; GRWD1 (IntAct/BioGRID) [PMID 35384245]; HAGH (IntAct/BioGRID) [PMID 35384245]; HCK (BioGRID) [PMID 16684964]; HELLS (IntAct/BioGRID) [PMID 35384245]; HLA-A (IntAct/BioGRID) [PMID 32707033].
FLT3 interacts with HLA-C (IntAct/BioGRID) [PMID 32707033]; HSD17B12 (IntAct/BioGRID) [PMID 35384245]; HSD17B4 (IntAct/BioGRID) [PMID 35384245]; HSP90AA1 (BioGRID) [PMID 18394702]; HSPA1A (BioGRID) [PMID 35384245]; HSPA1B (BioGRID) [PMID 35384245]; HSPA7 (BioGRID) [PMID 35384245]; HUWE1 (IntAct/BioGRID) [PMID 35384245]; HYOU1 (IntAct/BioGRID) [PMID 35384245]; IARS1 (IntAct/BioGRID) [PMID 35384245]; IFNA1 (IntAct) [PMID 31585087]; IFNA13 (IntAct) [PMID 31585087]; IKBKG (IntAct/BioGRID) [PMID 20098747]; INPP5D (HPRD) [PMID 9918857]; IPO11 (IntAct/BioGRID) [PMID 35384245]; IPO4 (IntAct/BioGRID) [PMID 35384245]; IPO5 (IntAct/BioGRID) [PMID 35384245]; KARS1 (IntAct/BioGRID) [PMID 35384245]; KIF2A (IntAct/BioGRID) [PMID 35384245]; KNTC1 (IntAct/BioGRID) [PMID 35384245]; KRI1 (IntAct/BioGRID) [PMID 35384245]; KRR1 (IntAct/BioGRID) [PMID 35384245]; LANCL1 (IntAct/BioGRID) [PMID 35384245]; LARS1 (IntAct/BioGRID) [PMID 35384245]; LCK (IntAct) [PMID 28086240].
FLT3 interacts with LIFR (IntAct) [PMID 31585087]; LIG3 (IntAct) [PMID 31585087]; LMAN2 (IntAct/BioGRID) [PMID 32707033]; LONP1 (IntAct/BioGRID) [PMID 35384245]; LRRC40 (IntAct/BioGRID) [PMID 35384245]; LYN (BioGRID) [PMID 16684964]; MACROH2A1 (IntAct/BioGRID) [PMID 35384245]; MARK2 (IntAct) [PMID 31585087]; MARS1 (IntAct/BioGRID) [PMID 35384245]; MDN1 (IntAct/BioGRID) [PMID 35384245]; MLH1 (BioGRID) [PMID 35384245]; MMS19 (IntAct/BioGRID) [PMID 35384245]; MRPL23 (IntAct/BioGRID) [PMID 35384245]; MRPS28 (IntAct/BioGRID) [PMID 30021884]; MRPS5 (IntAct/BioGRID) [PMID 35384245]; MRTO4 (IntAct/BioGRID) [PMID 35384245]; MTHFD1L (IntAct/BioGRID) [PMID 35384245]; NAT10 (IntAct/BioGRID) [PMID 35384245]; NCAPH (IntAct/BioGRID) [PMID 35384245]; NCK1 (HPRD) [PMID 10409713]; NDUFA4 (IntAct/BioGRID) [PMID 35384245]; NIPBL (IntAct/BioGRID) [PMID 35384245]; NME3 (IntAct/BioGRID) [PMID 35384245]; NOC2L (IntAct/BioGRID) [PMID 35384245]; NOP53 (IntAct/BioGRID) [PMID 35384245].
FLT3 interacts with NPEPPS (IntAct/BioGRID) [PMID 35384245]; NSA2 (IntAct/BioGRID) [PMID 35384245]; NSUN2 (IntAct/BioGRID) [PMID 35384245]; NUP155 (IntAct/BioGRID) [PMID 35384245]; NUP188 (IntAct/BioGRID) [PMID 35384245]; NUP205 (IntAct/BioGRID) [PMID 35384245]; NUP210 (IntAct/BioGRID) [PMID 32707033]; NUP93 (IntAct/BioGRID) [PMID 35384245]; NXF1 (IntAct/BioGRID) [PMID 35384245]; P4HA1 (IntAct/BioGRID) [PMID 35384245]; PAFAH1B1 (IntAct/BioGRID) [PMID 35384245]; PDS5A (IntAct/BioGRID) [PMID 35384245]; PFKL (IntAct/BioGRID) [PMID 35384245]; PFKM (IntAct/BioGRID) [PMID 35384245]; PHC2 (IntAct/BioGRID) [PMID 35384245]; PHF6 (IntAct/BioGRID) [PMID 35384245]; PI4KA (IntAct/BioGRID) [PMID 35384245]; PIK3R1 (IntAct/BioGRID) [PMID 16982329]; PKP2 (IntAct/BioGRID) [PMID 35384245]; PON2 (IntAct/BioGRID) [PMID 32707033]; PPAN (IntAct/BioGRID) [PMID 35384245]; PRKDC (IntAct/BioGRID) [PMID 35384245]; PTPN11 (IntAct/BioGRID) [PMID 16684964]; PTPN12 (HPRD) [PMID 15831474]; PTPN6 (HPRD) [PMID 15831474].
FLT3 interacts with PTPRJ (IntAct) [PMID 23650535]; PUM3 (IntAct/BioGRID) [PMID 35384245]; PURB (IntAct/BioGRID) [PMID 35384245]; PWP1 (IntAct/BioGRID) [PMID 35384245]; PYGB (IntAct/BioGRID) [PMID 35384245]; QARS1 (IntAct/BioGRID) [PMID 35384245]; RAB6A (IntAct/BioGRID) [PMID 35384245]; RACK1 (IntAct/BioGRID) [PMID 35384245]; RAD21 (IntAct/BioGRID) [PMID 35384245]; RARS1 (IntAct/BioGRID) [PMID 35384245]; RASA1 (IntAct) [PMID 28086240]; RBM11 (IntAct/BioGRID) [PMID 35384245]; RBM14 (IntAct/BioGRID) [PMID 35384245]; RBM28 (IntAct/BioGRID) [PMID 35384245]; RNF213 (IntAct/BioGRID) [PMID 35384245]; RPL38 (IntAct) [PMID 31585087]; RPL7L1 (IntAct/BioGRID) [PMID 35384245]; RPS20 (IntAct) [PMID 31585087]; RPS27A (IntAct) [PMID 19620960]; RPS4X (IntAct) [PMID 31585087]; RRP12 (IntAct/BioGRID) [PMID 35384245]; RRP8 (IntAct/BioGRID) [PMID 35384245]; SAR1B (IntAct/BioGRID) [PMID 35384245]; SBDS (IntAct/BioGRID) [PMID 35384245]; SDF2L1 (IntAct/BioGRID) [PMID 32707033].
FLT3 interacts with SEC22B (IntAct/BioGRID) [PMID 35384245]; SEC61A1 (IntAct/BioGRID) [PMID 35384245]; SEC63 (IntAct/BioGRID) [PMID 35384245]; SERPINH1 (IntAct/BioGRID) [PMID 35384245]; SH3BP2 (HPRD) [PMID 10409713]; SIAH1 (BioGRID) [PMID 20508617]; SLA (BioGRID) [PMID 23300935]; SLC25A22 (IntAct/BioGRID) [PMID 32707033]; SLC2A1 (IntAct/BioGRID) [PMID 35384245]; SMARCA5 (IntAct/BioGRID) [PMID 35384245]; SMC1A (IntAct/BioGRID) [PMID 35384245]; SMC2 (IntAct/BioGRID) [PMID 35384245]; SMC3 (IntAct/BioGRID) [PMID 35384245]; SOCS1 (BIND/BioGRID/HPRD) [PMID 10022833, 29991678]; SOCS2 (BioGRID) [PMID 23548639]; SOCS6 (IntAct) [PMID 28086240]; SRC (BioGRID) [PMID 16684964]; SRPK1 (IntAct/BioGRID) [PMID 35384245]; SRPRA (IntAct/BioGRID) [PMID 35384245]; SRPRB (IntAct/BioGRID) [PMID 35384245]; STAU1 (IntAct/BioGRID) [PMID 35384245]; STRBP (IntAct/BioGRID) [PMID 35384245]; SURF6 (IntAct/BioGRID) [PMID 35384245]; SUZ12 (IntAct/BioGRID) [PMID 35384245]; SYK (IntAct) [PMID 24525236, 28086240].
FLT3 interacts with TAF1L (IntAct/BioGRID) [PMID 35384245]; TIMM44 (IntAct/BioGRID) [PMID 35384245]; TMEM33 (IntAct/BioGRID) [PMID 35384245]; TNPO3 (IntAct/BioGRID) [PMID 35384245]; TNS1 (IntAct) [PMID 28086240]; TRAP1 (IntAct/BioGRID) [PMID 35384245]; TRIP13 (IntAct/BioGRID) [PMID 35384245]; TRMT1L (IntAct/BioGRID) [PMID 35384245]; TRRAP (IntAct/BioGRID) [PMID 35384245]; TTF2 (IntAct/BioGRID) [PMID 35384245]; UBA52 (IntAct) [PMID 19620960]; UBB (IntAct) [PMID 19620960]; UBC (IntAct/BioGRID) [PMID 19620960, 30250637]; UBE2L6 (BioGRID) [PMID 20508617]; UBR4 (IntAct/BioGRID) [PMID 35384245]; URB1 (IntAct/BioGRID) [PMID 35384245]; USP9X (IntAct/BioGRID) [PMID 35384245]; VPS51 (IntAct/BioGRID) [PMID 35384245]; XPO5 (IntAct/BioGRID) [PMID 35384245]; XPOT (IntAct/BioGRID) [PMID 35384245]; YES1 (IntAct) [PMID 28086240]; YTHDC2 (IntAct/BioGRID) [PMID 35384245]; ZNF512 (IntAct/BioGRID) [PMID 35384245]; ZNF622 (IntAct/BioGRID) [PMID 35384245].